glial cell projection elongation
Macaca mulatta, Gene Ontology annotations

The process of creating an elongation or projection from a glial cell.

Identifier: GO:0106091
Parent terms: is a cell projection morphogenesis; part of glial cell development
Aspect: biological process
Evidence codes: IBA biological aspect of ancestor; IEA electronic annotation

Genes annotated directly (3):
- CSPG5 (chondroitin sulfate proteoglycan 5): involved in, IBA
- MDK (midkine): involved in, IEA
- ANO1 (anoctamin 1): involved in, IEA
